increased protein localization to nucleus
Schizosaccharomyces pombe, PomBase single-locus phenotype annotations

A cell phenotype in which the localization of a protein to the nucleus is increased.

Identifier: FYPO:0004456
Synonyms: increased protein localisation to nucleus
Parent terms: is a abnormal protein localization to nucleus
Child terms with annotated genes: increased protein localization to nucleus during vegetative growth (39); increased protein localization to nucleus during stationary phase (2)

Genes whose perturbation gives this phenotype (5):
- dri1 (RNA-binding protein involved in heterochromatin assembly Dri1): dri1delta278C (partial_amino_acid_deletion, Not assayed or wild type, microscopy) PMID:33946513; dri1deltaRRM (partial_amino_acid_deletion, Not assayed or wild type, microscopy) PMID:33946513; dri1-F282A (amino_acid_mutation, Not assayed or wild type, microscopy) PMID:33946513
- mid1 (anillin-related medial ring protein Mid1): mid1-3A (amino_acid_mutation, Not assayed or wild type, microscopy) PMID:25959226
- pka1 (cAMP-dependent protein kinase catalytic subunit Pka1): pka1delta (deletion, microscopy) PMID:20634885
- ppr2 (PPR repeat-containing protein Ppr2): ppr2delta (deletion, microscopy) PMID:38499131
- rae1 (nucleoporin Rae1): rae1-167 (unknown, Not assayed or wild type, microscopy) PMID:33946513

Further genes annotated to more specific terms (37):
rst2, pim1, cdc16, bgs1, cdc13, sds23, hba1, sbp1, trr1, mcm5, tor2, apm1, glo1, crm1, rgf1, cut8, pkd2, ptc4, trx1, sre1, ofd1, cnp1, pap1, mip1, cyr1,
ark1, ppr10, pcf1, ago1, atf1, clr4, srk1, vps45, mcm2, ccr1, wat1, amk2
